spermidine biosynthetic process
Sus scrofa, Gene Ontology annotations

The chemical reactions and pathways resulting in the formation of spermidine, N-(3-aminopropyl)-1,4-diaminobutane.

Identifier: GO:0008295
Synonyms: spermidine anabolism; spermidine biosynthesis; spermidine formation; spermidine synthesis
Parent terms: is a polyamine biosynthetic process; is a spermidine metabolic process
Aspect: biological process
Evidence codes: IBA biological aspect of ancestor; IEA electronic annotation

Genes annotated directly (3):
- SRM (spermidine synthase): involved in, IBA; IEA
- AMD1 (adenosylmethionine decarboxylase 1): involved in, IEA
- A0A8W4FIZ9: involved in, IEA; IBA
